microRNA set: G-rich strand telomeric DNA binding
Species: Homo sapiens
Database: miEAA, miRPathDB GO Molecular function mature

microRNAs (7):
- hsa-miR-1296-5p
- hsa-miR-3173-5p
- hsa-miR-4641
- hsa-miR-615-3p
- hsa-miR-6799-3p
- hsa-miR-7158-3p
- hsa-miR-96-5p
